Organism: Mus musculus (genes given as human orthologs)
Source: Harmonizome dataset MPO Gene-Phenotype Associations
Set type: phenotype
Association: gene-phenotype associations from phenotyping studies of knockout mice
Measurement: association by various assays depending on phenotype

Genes (8):
OR10A2 NRP2 EBF2 CHL1 OR10A4 OR8A1 KLF7 OR10A5

Set: abnormal olfactory neuron innervation pattern
any changes in the placement, morphology or number of axons from olfactory neurons to an effector tissue or to olfactory glomeruli or olfactory bulb (Mammalian Phenotype Ontology, MP_0012014)
Link: http://www.informatics.jax.org/searches/Phat.cgi?id=MP:0012014
